Organism: Mus musculus
Source: Gene Ontology annotations
Aspect: biological process
Evidence codes: IDA direct assay; IGI genetic interaction; IMP mutant phenotype; ISO sequence orthology; ISS sequence or structural similarity; NAS non-traceable author statement

Genes annotated directly (74):
- Acvr2a (activin receptor IIA): acts upstream of or within, ISO PMID:17472960
- Aktip (AKT interacting protein): acts upstream of or within, ISO PMID:14749367
- Ang2 (angiogenin, ribonuclease A family, member 2): acts upstream of or within, IDA (has input Jun) PMID:29065170
- Atf2 (activating transcription factor 2): involved in, IMP (has input Atf2; has input Rb1) PMID:16405968
- Atg14 (autophagy related 14): involved in, IDA PMID:23332761
- Aurkb (aurora kinase B): involved in, NAS PMID:17956729
- Axin1 (axin 1): acts upstream of or within, IDA PMID:10330403
- Birc5 (baculoviral IAP repeat-containing 5): involved in, NAS PMID:17956729
- Bmp2 (bone morphogenetic protein 2): acts upstream of or within, ISO PMID:17472960 | involved in, ISO
- Bmp4 (bone morphogenetic protein 4): acts upstream of or within, IMP PMID:18692041; ISO
- Cdca8 (cell division cycle associated 8): involved in, NAS PMID:17956729
- Cdon (cell adhesion associated, oncogene regulated): acts upstream of or within, IDA (positively regulates protein phosphorylation) PMID:15572127
- Cib1 (calcium and integrin binding 1): involved in, IMP PMID:17975111
- Clip3 (CAP-GLY domain containing linker protein 3): involved in, IDA PMID:19139280
- Cln3 (CLN3 lysosomal/endosomal transmembrane protein, battenin): acts upstream of or within, IMP (positively regulates protein phosphorylation) PMID:24792215
- Cryaa (crystallin, alpha A): acts upstream of or within, IMP PMID:18056999
- Cxcr4 (C-X-C motif chemokine receptor 4): acts upstream of or within, IMP PMID:20847314
- Dok7 (docking protein 7): acts upstream of or within, IMP (positively regulates protein phosphorylation; has input Musk) PMID:16794080
- Dvl1 (dishevelled segment polarity protein 1): acts upstream of or within, IDA PMID:24305805
- Eif4g3 (eukaryotic translation initiation factor 4 gamma, 3): acts upstream of or within, IMP PMID:20430745
- Fam20a (FAM20A, golgi associated secretory pathway pseudokinase): involved in, IDA PMID:25789606; ISO
- Fbh1 (F-box DNA helicase 1): acts upstream of or within, ISO
- Fgf1 (fibroblast growth factor 1): acts upstream of or within, IDA PMID:15800000
- Fgf2 (fibroblast growth factor 2): acts upstream of or within, IDA PMID:15608665 | involved in, IDA PMID:29501879
- Fgf4 (fibroblast growth factor 4): acts upstream of or within, IDA PMID:19289495
- Fiz1 (Flt3 interacting zinc finger protein 1): acts upstream of or within, IGI with Flt3 (positively regulates protein phosphorylation) PMID:20360400; IGI with Flt3l (positively regulates protein phosphorylation) PMID:20360400
- Flt3 (FMS-like tyrosine kinase 3): acts upstream of or within, IGI with Fiz1 (positively regulates protein phosphorylation) PMID:20360400; IGI with Flt3l (positively regulates protein phosphorylation) PMID:20360400
- Flt3l (FMS-like tyrosine kinase 3 ligand): acts upstream of or within, IGI with Fiz1 (positively regulates protein phosphorylation) PMID:20360400; IGI with Flt3 (positively regulates protein phosphorylation) PMID:20360400
- Fndc1 (fibronectin type III domain containing 1): acts upstream of or within, ISO PMID:19723622
- Fzd1 (frizzled class receptor 1): acts upstream of or within, IMP PMID:15143170
- Fzd8 (frizzled class receptor 8): acts upstream of or within, IMP PMID:15143170
- Gper1 (G protein-coupled estrogen receptor 1): involved in, IDA PMID:21673097; IDA PMID:23545157; IDA PMID:23871778; ISO
- Gprc5b (G protein-coupled receptor, family C, group 5, member B): acts upstream of or within, IMP (positively regulates protein phosphorylation) PMID:23169819
- Hipk2 (homeodomain interacting protein kinase 2): acts upstream of or within, IGI with Spn (positively regulates protein phosphorylation) PMID:20360400
- Hmgb1 (high mobility group box 1): acts upstream of or within, IDA PMID:7741753
- Hspa2 (heat shock protein family A (Hsp70) member 2): acts upstream of or within, IMP PMID:9247342
- Il3 (interleukin 3): acts upstream of or within, IDA (positively regulates protein phosphorylation) PMID:14967141
- Il34 (interleukin 34): involved in, ISO; ISS PMID:18467591
- Il4 (interleukin 4): acts upstream of or within, IDA PMID:12115603
- Incenp (inner centromere protein): involved in, NAS PMID:17956729
- Iqgap3 (IQ motif containing GTPase activating protein 3): acts upstream of or within, IMP (positively regulates protein phosphorylation) PMID:18604197
- Itln1 (intelectin 1 (galactofuranose binding)): involved in, ISS
- Kndc1 (kinase non-catalytic C-lobe domain (KIND) containing 1): acts upstream of or within, IDA PMID:17984326
- Mob2 (MOB kinase activator 2): acts upstream of or within, IMP PMID:21237165
- Mtor (mechanistic target of rapamycin kinase): acts upstream of or within, IMP PMID:25139234
- Musk (muscle, skeletal, receptor tyrosine kinase): involved in, IMP PMID:14622576; ISS; ISO
- Mydgf (myeloid derived growth factor): involved in, IDA PMID:25581518
- Ngf (nerve growth factor): acts upstream of or within, IDA (positively regulates protein phosphorylation) PMID:27655914 | involved in, ISO
- Niban1 (niban apoptosis regulator 1): involved in, IMP PMID:17588536
- P2rx7 (purinergic receptor P2X, ligand-gated ion channel, 7): acts upstream of or within, IMP PMID:15937334; IMP PMID:17448897 | involved in, ISO
- Peli2 (pellino 2): acts upstream of or within, ISO
- Pin1 (peptidyl-prolyl cis/trans isomerase, NIMA-interacting 1): acts upstream of or within, ISO | involved in, ISO
- Prkca (protein kinase C, alpha): acts upstream of or within, IMP (positively regulates protein phosphorylation) PMID:14966518
- Prr5 (proline rich 5 (renal)): acts upstream of or within, IGI with Prr5l (positively regulates protein phosphorylation) PMID:21413931; IMP (positively regulates protein phosphorylation) PMID:21413931
- Prr5l (proline rich 5 like): acts upstream of or within, IGI with Prr5 (positively regulates protein phosphorylation) PMID:21413931
- Psen1 (presenilin 1): acts upstream of or within, IMP PMID:15896720
- Raf1 (Raf1 proto-oncogene, serine/threonine kinase): acts upstream of or within, IMP PMID:21817126
- Rarres2 (retinoic acid receptor responder (tazarotene induced) 2): involved in, IDA PMID:17635925; ISO
- Rb1cc1 (RB1-inducible coiled-coil 1): acts upstream of or within, IMP (positively regulates protein phosphorylation) PMID:17015619
- Reg1 (regenerating islet-derived 1): involved in, IMP (has input Atf2; has input Rb1) PMID:16405968
- Reln (reelin): involved in, IDA PMID:21844191
- Rgma (repulsive guidance molecule family member A): acts upstream of or within, ISO PMID:17472960
- Sema7a (sema domain, immunoglobulin domain (Ig), and GPI membrane anchor, (semaphorin) 7A): acts upstream of or within, IDA (positively regulates protein phosphorylation) PMID:12879062
- Sirt1 (sirtuin 1): involved in, IMP PMID:17901049
- Sox9 (SRY (sex determining region Y)-box 9): acts upstream of or within, IDA (positively regulates protein phosphorylation) PMID:19047045
- Spatc1l (spermatogenesis and centriole associated 1 like): acts upstream of or within, IDA (has input PR:P44457-4) PMID:30026308
- Spn (sialophorin): acts upstream of or within, IGI with Hipk2 (positively regulates protein phosphorylation) PMID:20360400
- Stk4 (serine/threonine kinase 4): acts upstream of or within, ISO PMID:19962960
- Tbx1 (T-box 1): involved in, IMP PMID:20807544
- Tek (TEK receptor tyrosine kinase): acts upstream of or within, IDA PMID:20060382
- Thpo (thrombopoietin): involved in, IDA PMID:22128142
- Trim65 (tripartite motif-containing 65): acts upstream of or within, IMP (has input Irf3) PMID:28031478
- Wnt1 (WNT family member 1): acts upstream of or within, IDA PMID:15143170
- Wnt5a (WNT family member 5A): acts upstream of or within, IDA PMID:15143170

Genes annotated directly: involved in, ISO (67):
- Adipor2 (adiponectin receptor 2)
- Ager (advanced glycosylation end product-specific receptor)
- Aif1 (allograft inflammatory factor 1)
- Akap5 (A kinase anchor protein 5)
- Akt2 (Akt serine/threonine kinase 2)
- Anxa2 (annexin A2)
- Arrb2 (arrestin, beta 2)
- Camp (cathelicidin antimicrobial peptide)
- Card14 (caspase recruitment domain family, member 14)
- Ccn2 (cellular communication network factor 2)
- Cd6 (CD6 antigen)
- Cdk2ap1 (cyclin dependent kinase 2 associated protein 1)
- Cdk5 (cyclin dependent kinase 5)
- Cdkn1b (cyclin dependent kinase inhibitor 1B)
- Chek2 (checkpoint kinase 2)
- Chga (chromogranin A)
- Crh (corticotropin releasing hormone)
- Csf1r (colony stimulating factor 1 receptor)
- Drd1 (dopamine receptor D1)
- Dtnbp1 (dystrobrevin binding protein 1)
- Ednra (endothelin receptor type A)
- Ednrb (endothelin receptor type B)
- Eif2ak4 (eukaryotic translation initiation factor 2 alpha kinase 4)
- Eng (endoglin)
- Ep300 (E1A binding protein p300)
- Faxdc2 (fatty acid hydroxylase domain containing 2)
- Fgf15 (fibroblast growth factor 15)
- Flt4 (FMS-like tyrosine kinase 4)
- Fmr1 (fragile X messenger ribonucleoprotein 1)
- Gnas (GNAS complex locus)
- Grk3 (G protein-coupled receptor kinase 3)
- Igtp (interferon gamma induced GTPase)
- Il2 (interleukin 2)
- Inhba (inhibin beta-A)
- Irgm1 (immunity-related GTPase family M member 1)
- Irgm2 (immunity-related GTPase family M member 2)
- Itlnb (intelectin b)
- Lrrn3 (leucine rich repeat protein 3, neuronal)
- Map2k3 (mitogen-activated protein kinase kinase 3)
- Map2k4 (mitogen-activated protein kinase kinase 4)
- Map2k6 (mitogen-activated protein kinase kinase 6)
- Map2k7 (mitogen-activated protein kinase kinase 7)
- Map3k5 (mitogen-activated protein kinase kinase kinase 5)
- Mapk15 (mitogen-activated protein kinase 15)
- Mapk9 (mitogen-activated protein kinase 9)
- Mmp9 (matrix metallopeptidase 9)
- Odam (odontogenic, ameloblast asssociated)
- Ogt (O-linked N-acetylglucosamine (GlcNAc) transferase (UDP-N-acetylglucosamine:polypeptide-N-acetylglucosaminyl transferase))
- Pde4d (phosphodiesterase 4D, cAMP specific)
- Pik3r1 (phosphoinositide-3-kinase regulatory subunit 1)
- Pink1 (PTEN induced putative kinase 1)
- Pla2g6 (phospholipase A2, group VI)
- Plaur (plasminogen activator, urokinase receptor)
- Ppp1r15a (protein phosphatase 1, regulatory subunit 15A)
- Prom2 (prominin 2)
- Ptger3 (prostaglandin E receptor 3 (subtype EP3))
- Ptpn5 (protein tyrosine phosphatase, non-receptor type 5)
- Rapgef3 (Rap guanine nucleotide exchange factor (GEF) 3)
- Rasgrp1 (RAS guanyl releasing protein 1)
- Reg3b (regenerating islet-derived 3 beta)
- Ripk1 (receptor (TNFRSF)-interacting serine-threonine kinase 1)
- Rspo1 (R-spondin 1)
- Senp2 (SUMO/sentrin specific peptidase 2)
- Sphk1 (sphingosine kinase 1)
- Sqstm1 (sequestosome 1)
- Tnf (tumor necrosis factor)
- Ucn (urocortin)

Genes annotated directly: involved in, ISS; ISO (18):
- Arrb1 (arrestin, beta 1)
- Brat1 (BRCA1-associated ATM activator 1)
- C3 (complement component 3)
- Egfr (epidermal growth factor receptor)
- Gas6 (growth arrest specific 6)
- Hdac3 (histone deacetylase 3)
- Kdr (kinase insert domain protein receptor)
- Limch1 (LIM and calponin homology domains 1)
- Mt3 (metallothionein 3)
- Nptn (neuroplastin)
- Ppia (peptidylprolyl isomerase A)
- Rac1 (Rac family small GTPase 1)
- Rack1 (receptor for activated C kinase 1)
- Ralbp1 (ralA binding protein 1)
- Sema4d (sema domain, immunoglobulin domain (Ig), transmembrane domain (TM) and short cytoplasmic domain, (semaphorin) 4D)
- Vegfa (vascular endothelial growth factor A)
- Wdfy2 (WD repeat and FYVE domain containing 2)
- Xbp1 (X-box binding protein 1)

Complexes and other annotated entities (2):
- Chromosomal passenger complex: involved in, NAS PMID:17956729
- Reelin complex: involved in, IDA PMID:21844191

Further genes annotated to more specific terms (288):
Abi1, Abi2, Abi3, Adcy10, Adcy8, Adcyap1, Adipoq, Adnp, Agap2, Agt, Agtr1a, Ajuba, Akap13, Akt1, Als2, Angpt1, Angpt4, Araf, Areg, Arhgef2, Arhgef5, Arl2bp, Axin2, Bag4, Bank1,
Bcar3, Bcl2, Bdnf, Braf, C1qtnf9, Cab39, Cacul1, Calca, Camkk1, Camkk2, Capzb, Card10, Cass4, Ccdc88a, Cck, Ccnb1, Ccny, Cd24a, Cd3e, Cd4, Cd80, Cdc25b, Cdc6, Cdk5r1, Cdk5r2,
Cdk5rap1, Cdkn1a, Ceacam1, Cemip, Cenpe, Chrna3, Chrna7, Clec7a, Cnot9, Cntf, Cntn1, Cops8, Crebl2, Cripto, Csf1, Csk, Cspg4, Ctf1, Ctnnd1, Cxcr2, Dab1, Dag1, Daxx, Ddr2, Ddrgk1,
Dlg1, Drd2, Dvl2, Ect2, Egf, Ehd4, Epo, Erbb2, Erbb4, Ercc6, Ereg, Etaa1, Ezh2, Fcer1a, Fgd2, Fgd4, Fgf10, Fgf18, Fgf7, Fgf8, Fgfr1, Fgfr3, Flt1, Fyn, Fzd4,
Fzd5, Gab1, Ghr, Gpr39, Gsk3a, Gsk3b, Hbegf, Hes1, Higd1a, Hmga2, Hnf1a, Hpx, Hsp90ab1, Hsph1, Htr2a, Icam1, Ifng, Igf1, Ighe, Ighm, Il11, Il12a, Il13, Il13ra1, Il15,
Il18, Il1b, Il1rn, Il21, Il31ra, Il4ra, Il5, Il6, Ilk, Ins2, Ip6k2, Iqgap1, Isl1, Itgb1, Itgb1bp1, Jak2, Jtb, Kif14, Kit, Kitl, Kras, Lck, Lep, Lif, Lilra5,
Lrp8, Lrrk1, Ltf, Mad2l2, Maged1, Magi3, Map2k1, Map2k2, Map3k1, Map3k10, Map3k11, Map3k4, Map3k7, Map4k2, Mapk1, Mapk8ip3, Mapkap1, Met, Mlst8, Mmd, Mmd2, Mrnip, Mst1r, Nedd9, Nek10,
Nod2, Notch2, Nox4, Npm1, Nrg1, Ntrk2, Osm, Pak1, Parp14, Parp9, Pdcd10, Pdgfb, Pdgfc, Pdgfra, Pdgfrb, Pecam1, Phip, Pibf1, Pik3ca, Pik3cg, Pik3r5, Pik3r6, Pim1, Plpp3, Ppp2r3c,
Prkcd, Prkcz, Prkd1, Prl3d1, Prlr, Psmd10, Ptk2b, Ptprc, Ptprz1, Pxn, Rap1a, Rap2a, Rap2b, Rap2c, Rapgef2, Rassf2, Ret, Rhoa, Rictor, Ripk2, Ripk3, Ror2, Sash1, Sdc4, Sesn2,
Sez6, Sez6l, Sez6l2, Sh2d1b1, Sh2d1b2, Slc11a1, Slc1a1, Smyd3, Snx9, Spdya, Spdye4a, Spry2, Src, Srcin1, Stil, Stk11, Stox1, Strada, Stradb, Syap1, Syk, Tab1, Tab2, Taok3, Tcl1,
Tead1, Tgfa, Thbs4, Tiam1, Tirap, Tlr1, Tlr4, Tlr6, Tm9sf5, Tnfrsf14, Tnfrsf18, Tnfsf18, Tnk2, Tom1l1, Tpd52l1, Tpx2, Traf2, Traf4, Traf6, Trim6, Trpc5, Trpc6, Tsacc, Tspan9, Ube2k,
Unc119, Vangl2, Vegfb, Vegfc, Vldlr, Wdr24, Wdr59, Wnk3, Wnk4, Wnt3a, Yes1, Zeb2, Zfp91

GO term: positive regulation of protein phosphorylation
Any process that activates or increases the frequency, rate or extent of addition of phosphate groups to amino acids within a protein.
Identifier: GO:0001934
Synonyms: positive regulation of protein amino acid phosphorylation; up regulation of protein amino acid phosphorylation; up-regulation of protein amino acid phosphorylation; upregulation of protein amino acid phosphorylation
Parent terms: is a regulation of protein phosphorylation; is a positive regulation of protein modification process; is a positive regulation of phosphorylation
Regulates: positively regulates protein phosphorylation
Child terms with annotated genes: positive regulation of peptidyl-threonine phosphorylation (18); positive regulation of protein autophosphorylation (13); positive regulation of peptidyl-serine phosphorylation (43); positive regulation of protein kinase activity (220); positive regulation of peptidyl-tyrosine phosphorylation (106); positive regulation of I-kappaB phosphorylation (1); positive regulation of inhibitory G protein-coupled receptor phosphorylation (1)
